Transcription factor: TGA10 (AT5G06839)
Species: Arabidopsis thaliana
Database: AGRIS AtRegNet

DAP-seq targets, PMID 27203113 (628):
4CL1, 4CL2, 4CL3, 4CL5, AAE14, AAE5, ABCB12, ABCB3, ABCC8, ABCG1, ABCG34, ACA2, ACR12, ADT5, AER, AGC2-1, AGF2, AGO5, AHL19, AHL22, ALPHA-VPE, AMT1;2, ANAC087, ANTR2, APG5,
APRR2, ARAD1, ARD3, ARR9, ASG3, ASPGB1, AT1G01225, AT1G02360, AT1G02391, AT1G02540, AT1G03140, AT1G03220, AT1G03230, AT1G04000, AT1G04040, AT1G04420, AT1G05370, AT1G05785, AT1G06010, AT1G06030, AT1G08900, AT1G09750, AT1G10020, AT1G10095, AT1G11040,
AT1G11090, AT1G11210, AT1G11220, AT1G11230, AT1G12340, AT1G12451, AT1G14490, AT1G14640, AT1G14950, AT1G15670, AT1G16500, AT1G16770, AT1G16870, AT1G17360, AT1G17620, AT1G18335, AT1G19030, AT1G20500, AT1G21290, AT1G21680, AT1G22110, AT1G25400, AT1G25550, AT1G26390, AT1G28080,
AT1G28135, AT1G29120, AT1G29195, AT1G30515, AT1G32780, AT1G33750, AT1G36225, AT1G44050, AT1G44941, AT1G47410, AT1G47860, AT1G48100, AT1G48750, AT1G48820, AT1G48960, AT1G49850, AT1G49990, AT1G51355, AT1G52330, AT1G53640, AT1G54700, AT1G55410, AT1G56555, AT1G60730, AT1G61890,
AT1G64380, AT1G65720, AT1G66480, AT1G66553, AT1G67340, AT1G67855, AT1G67930, AT1G68180, AT1G68470, AT1G69910, AT1G70720, AT1G72800, AT1G73620, AT1G73875, AT1G74140, AT1G76240, AT1G76600, AT1G77280, AT1G79160, AT1G79170, AT1G80440, AT1G80910, AT2G01410, AT2G01913, AT2G02610,
AT2G04150, AT2G07000, AT2G09800, AT2G15320, AT2G16310, AT2G17860, AT2G18480, AT2G18520, AT2G18570, AT2G21430, AT2G21905, AT2G22590, AT2G23060, AT2G23200, AT2G23755, AT2G25052, AT2G27229, AT2G28660, AT2G28780, AT2G29770, AT2G29780, AT2G29800, AT2G29810, AT2G30840, AT2G31520,
AT2G36030, AT2G36916, AT2G37140, AT2G37950, AT2G39400, AT2G40130, AT2G41020, AT2G41710, AT2G41870, AT2G42150, AT2G43120, AT2G44280, AT2G44300, AT2G45040, AT2G46630, AT2G46995, AT2G47640, AT2G47740, AT3G01690, AT3G02065, AT3G02430, AT3G03420, AT3G03680, AT3G03790, AT3G04270,
AT3G05640, AT3G06310, AT3G06840, AT3G07340, AT3G07510, AT3G08780, AT3G09010, AT3G11100, AT3G11110, AT3G11325, AT3G11640, AT3G11800, AT3G11825, AT3G12130, AT3G12880, AT3G13223, AT3G14880, AT3G15180, AT3G15940, AT3G16280, AT3G17070, AT3G17100, AT3G18060, AT3G20640, AT3G20898,
AT3G21781, AT3G22560, AT3G22770, AT3G22845, AT3G24518, AT3G25727, AT3G26265, AT3G27270, AT3G28330, AT3G29156, AT3G29230, AT3G30170, AT3G30380, AT3G33058, AT3G42580, AT3G44190, AT3G44810, AT3G45180, AT3G46570, AT3G46960, AT3G47875, AT3G47980, AT3G50651, AT3G50850, AT3G52050,
AT3G52060, AT3G52510, AT3G53400, AT3G53402, AT3G54200, AT3G54400, AT3G55680, AT3G57540, AT3G57620, AT3G59765, AT3G59850, AT3G60490, AT3G60670, AT3G61690, AT3G62860, AT3G62990, AT3G63020, AT3G63233, AT4G00610, AT4G00905, AT4G01810, AT4G02090, AT4G02450, AT4G02940, AT4G03150,
AT4G03540, AT4G05497, AT4G09170, AT4G09920, AT4G10500, AT4G11190, AT4G13100, AT4G13970, AT4G14020, AT4G15260, AT4G15270, AT4G15520, AT4G16140, AT4G16640, AT4G16750, AT4G17310, AT4G17800, AT4G18000, AT4G18920, AT4G20080, AT4G21903, AT4G23880, AT4G24130, AT4G24530, AT4G24610,
AT4G26095, AT4G26130, AT4G26480, AT4G26542, AT4G27360, AT4G27450, AT4G27790, AT4G28380, AT4G29090, AT4G29110, AT4G31790, AT4G32800, AT4G33905, AT4G34630, AT4G34920, AT4G34930, AT4G35670, AT4G35905, AT4G36010, AT4G36600, AT4G37420, AT4G37895, AT4G39880, AT5G01070, AT5G01200,
AT5G01210, AT5G02025, AT5G03230, AT5G03350, AT5G03400, AT5G04960, AT5G05250, AT5G05550, AT5G05600, AT5G05790, AT5G07020, AT5G07170, AT5G07260, AT5G09280, AT5G11242, AT5G11930, AT5G13250, AT5G13760, AT5G14080, AT5G14390, AT5G14730, AT5G14980, AT5G16980, AT5G17073, AT5G17760,
AT5G18200, AT5G18310, AT5G18800, AT5G18940, AT5G19110, AT5G19120, AT5G21130, AT5G21280, AT5G22450, AT5G22700, AT5G23405, AT5G23950, AT5G25080, AT5G26810, AT5G35555, AT5G37460, AT5G37560, AT5G37710, AT5G37980, AT5G38000, AT5G40800, AT5G42250, AT5G42510, AT5G43150, AT5G43540,
AT5G44760, AT5G45180, AT5G45690, AT5G45850, AT5G49100, AT5G49560, AT5G49700, AT5G50175, AT5G51490, AT5G51830, AT5G52500, AT5G53330, AT5G54540, AT5G57567, AT5G57655, AT5G58900, AT5G59990, AT5G60520, AT5G60680, AT5G61340, AT5G61820, AT5G61997, AT5G62720, AT5G63300, AT5G63520,
AT5G63740, AT5G65130, AT5G65445, AT5G65925, AT5G66720, AT5G66770, AT5G66860, AT5G67620, ATAF1, ATAF2, ATCSLA15, ATK1, ATL63, ATLP-1, ATMS1, ATPMEPCRB, ATPMEPCRC, ATZW10, BAP1, BHLH32, CAF1b, CAM3, CBF4, CBSX4, CBSX5,
CCoAOMT1, CCR1, CIPK16, CIPK23, CKX2, COL3, cPT5, CRA1, CRK3, CRK36, CRK42, CRR3, CRU2, CRU3, CSLA02, CXE16, CYP706A7, CYP710A2, CYP71A16, CYP71A28, CYP78A8, CYP78A9, CYP81F2, CYP81F3, CYP86A4,
CYP94B1, CYP94B3, CYP96A12, CYP96A14P, DEP, DER1, DHAR2, DHDPS1, DJ1A, DMR6, DOF1, DOF4.7, EIF3C, ERF12, ERF2, ERF8, ESR1, EXL3, EXL5, EXLB1, EXO70H8, EXPA1, FEY, FH6, FLA16,
FLA17, FLA18, FRL2, FUS3, FZL, GA1, GATA13, GATA15, GATA19, GBF3, GEA6, GILP, GIP1, GolS10, GolS6, GPX6, GS1, GSTU7, HAT14, HDA9, hemb2, HMGS, HOG1, HSD5, HSL1,
HSP17.6II, HWI1, ICL, IDD11, IDD12, IGMT5, IQD22, ISU1, JAC1, KCO1, KCO2, KCS3, KNAT4, KRP6, LBD16, LBD18, LBD20, LFY, LHT7, LIF2, LIN2, LLG3, LSU3, LURP1, MAPKKK6,
MAX2, MEF18, MEF22, MFP2, MGT7, MIR156e, MLP328, MMP, MUR3, MYB105, MYB119, MYB3R-3, MYB43, MYB70, MYB73, MYB86, MYB99, NAC004, NAC032, NAC046, NAC066, NAC102, NAKR3, NDT2, NF-YB11,
NF-YC9, NIMIN-2, NIMIN1, NPR3, NRT1:2, NST1, NTT, OBP1, PANC, PCK2, PCNA1, PEL3, PER64, PERK1, PEX12, PFK2, PHR1, PID, PID2, PIL6, PIN6, PIP5K6, PLA-I{beta]2, PLP9, PMDH2,
PME2, PP2-A1, PPa2, PRA8, PRN, PRPL28, PS1, PSAE-2, PSY1, PUM21, PUP4, PYL4, RDR1, RH1, RIPK, RKP, ROPGEF6, RPL27, RUP1, SCL3, scpl25, SDR2, SESA5, SIB1, SIM,
SIP1, SLD2, SPIK, SPL8, SPS1, SQE6, SRF3, SSP5, STP1, STV1, SUO, SUP, SYP122, TAA1, TAR1, TAS3, TBL37, TBL5, TCP10, TCP17, TDT, TK1a, TK1b, TOZ, TSF,
TSO1, TTL, TTL1, TTL3, TTL4, TUB5, UCP5, UGT71B5, UGT73B4, UGT75B1, VND7, WAVH1, WRKY38, WRKY48, WRKY51, WRKY54, WRKY62, XRN2, XTH28, YLS5, YUC6, ZF1, ZF14, ZF2, ZFP8,
ZIP5, ZIP7, ZW9
